Organism: Homo sapiens
Source: miEAA, NPInter precursor

microRNAs (2):
hsa-mir-1296, hsa-mir-222

microRNA set: HCFC1
